Transcription factor: Grhl2 (grainyhead like transcription factor 2)
Organism: Mus musculus
Source: UniBind robust binding sites (part 1 of 2)
Method: ChIP-seq peaks with a well-placed motif match, within 1000 bases of a transcription start site; from most of the collection's experiments

Genes with a site, most supported first (3486):
Akap19, Sertad4, Gm15867, Hivep2, Mir6917, Pym1, Aftph, Zfp692, Nfe2l1, Arhgap27, Atp6v1d, Eif2s1, Mir203, Ubqln1, Zfp595, 4833420G17Rik, Ago2, Cfap298, ENSMUSG00000116607, Ralbp1, ENSMUSG00000117335, Epcam, Zfp608, Gm4221, Gramd2b,
Atp8b1, Malt1, Tjp2, Traf2, Rabgap1, Sord, Dtwd1, Fam227b, Prom2, Morrbid, Ovol2, ENSMUSG00000084837, Dlgap4, 4930405A21Rik, Iqgap3, Tmem79, Cdc42se1, Mllt11, Lmo4, Tal2, Ufsp1, Mir8116, Phc1, Rnf225, Ppp1r13l,
Trpm4, Klhl25, Pcf11, Stard10, ENSMUSG00000109445, Lig4, Abhd13, Hook2, Mlkl, Slc44a2, Prdm10, Msl2, Slc40a1, Lad1, Igsf9, Cnih4, Fuca2, Reep3, Gstt2, Tmcc3, Dusp6, Pan2, Otx1, Skp1, Atox1,
Aurkb, ENSMUSG00000085992, Med24, Asxl2, 1110002L01Rik, Ppm1a, AI463170, Ppp2r5c, Gm19605, Arrdc3, Msh3, Dhfr, Rab3c, Nnt, ENSMUSG00000116207, Wbp4, Elf1, Nipal2, Derl1, Nfkbiz, Daxx, BC051226, Ly6g6c, Slc25a27, Cyp39a1,
Zfp119b, Ovol1, ENSMUSG00000117861, Ostf1, Nmrk1, Pip5k1b, ENSMUSG00000117979, Setx, Lin7c, Manbal, Rbbp8nl, Supt20, Gm15417, Map3k7, Faf1, Gm12951, Mul1, Rcc2, Arhgef19, Dnajc16, Ttll10, Gm13648, Rbm47, Gm26725, AI480526,
Snrnp35, Dlx5, Pot1a, Apoc1, Rabac1, Kmt2b, Mir3569, P2ry2, Arl6ip1, Vps36, Hmgb2, Zfp882, Palm3, Dcaf15, Brme1, Cc2d1a, Msantd4, Birc3, Upk2, Tmprss13, Ulk3, Tmem115, Dag1, Rpl39, Tfap2b,
Bag2, Gm37737, Ikzf2, Rnu4atac, ENSMUSG00000107722, Gm38140, Elf3, Edem3, 2810414N06Rik, Rrp15, ENSMUSG00000097784, Zbtb2, Sgk1, Ank3, Plpp2, Mbd3, Erbb3, Morc2a, Tug1, 1700042O10Rik, Aff4, ENSMUSG00000085718, Cnot8, Usp22, Map2k4,
Polr2a, Rtn4rl1, 5730455P16Rik, Epn3, Kif18b, Afmid, Tk1, Rab10, Grhl1, Lamb1, Arid4a, 3110056K07Rik, Rab15, Mideas, Syndig1l, Gtf2a1, Gm26912, Inhba, Aldh5a1, ENSMUSG00000086448, Mrs2, Exoc2, ENSMUSG00000056257, Nqo2, Gcnt2,
Smim13, Rnf144b, S1pr3, Gm47359, Otx2, Itm2b, Fbxl3, ENSMUSG00000115138, Ccn3, Zfp572, Sack1h, Gga1, Ncaph2, Lmf2, Pfkm, Eif4g1, Fyttd1, Rubcn, Parp9, Dtx3l, 4932412D23Rik, Gramd1c, Get1, Ppp2r1a, Gm49761,
Bicdl2, Jpt2, Gm10505, Hmga1, Tead3, BC004004, Pim1, ENSMUSG00000118119, Wdr4, Gm50103, Tapbp, Gm19412, Brd2, Gm50336, Lsm2, ENSMUSG00000073415, Stap2, Tincr, Catsperd, Lonp1, Cdc42ep3, Rbbp8, Reep5, Pggt1b, Rps14,
Ndst1, ENSMUSG00000089744, Yif1a, Ap5b1, Eml3, Rom1, Tnks2, Dnmbp, Plxdc2, Psd4, Ralgds, Kyat1, Tor1a, Phospho2, Pacsin3, Harbi1, Mdk, Rad51, Gchfr, Serf2, Shld1, Gm14225, Top1, Plcg1, Zswim1,
Tfap2c, Ppp1r3d, Fam217b, Osbpl2, Tbl1xr1, Gm43672, Ccnl1, Gm37305, Mnd1, Rab25, Clcc1, Arln, 4933405D12Rik, Tacr3, 2410004B18Rik, Ctbs, Cpne3, Rars2, Orc3, Rigi, Nr4a3, Zfp37, Rasef, ENSMUSG00000085034, Bend5,
ENSMUSG00000086153, Tmem54, Zcchc17, Snrnp40, Smpdl3b, Arhgef10l, Ddi2, ENSMUSG00000028590, ENSMUSG00000085097, Sdf4, B3galt6, Abcf2, Depdc5, Rnf4, ENSMUSG00000089809, Lin54, ENSMUSG00000088742, Cds1, ENSMUSG00000106028, Tmem116, Clip1, Gm43797, Gm42651, Kmt5a, Cldn4,
Upk3bl, Plod3, Znhit1, Mospd3, ENSMUSG00000105408, Spacdr, Chlsn, Cald1, Cnot4, Epha1, Gm42889, Tatdn2, Cecr2, Gm5112, Ltbr, Fkbp4, Gm10069, Tomm40, Cblc, Capns1, E130208F15Rik, Proser3, Mir9769, 1810049I09Rik, Tjp1,
Tm2d3, Furin, Picalm, 2310010J17Rik, Arap1, ENSMUSG00000110239, Bmal1, Kdm8, Vkorc1, Trim72, ENSMUSG00000087530, Tacc2, Eps8l2, Syt8, Pnpla6, Rps23rg1, Mrps31, Gm45453, Pik3r2, ENSMUSG00000100691, Nr2f6, Dnaja2, Nod2, Aktip, Gm45895,
Cog8, Nip7, Mtss2, Sdr42e1, Vstm5, Fbxl12, Ubl5, Arhgap32, 2310030G06Rik, Poglut3, Pstpip1, Leo1, Syncrip, Amt, Qrich1, Crtap, Ccdc120, Ddx3x, Uba1, Phf6, Mageb16, Dlg3, Rrs1, Ppp1r42, ENSMUSG00000095780,
Fam135a, Gm37580, Uggt1, Mfsd6, Mob4, Mars2, Orc2, Gm15834, Fzd7, Creb1, Map2, Ankzf1, Atg9a, Mrpl44, 2810459M11Rik, Hdlbp, Ing5, Kdsr, Ralb, Zranb3, R3hdm1, Rab29, Rabif, Arl8a, Zbtb41,
Abl2, Klhl20, Uck2, ENSMUSG00000102909, Gm26620, Nectin4, Tstd1, Pycr2, Tmem63a, Ptpn14, Prox1, Gm28172, Tatdn3, Nsl1, Mir205hg, A330023F24Rik, Nup43, Ccdc28a, ENSMUSG00000096977, Hebp2, Perp, ENSMUSG00000097107, ENSMUSG00000065870, Snord3a, Cd164,
Cd24a, Atg5, Slc29a3, Ctnna3, Cabin1, Chchd10, Pfkl, Cstb, Tpgs1, Wdr18, Map2k2, Zbtb7a, Eef2, BC024063, ENSMUSG00000112110, Nopchap1, Ndufa12, Lrriq1, Slc6a15, Cs, Pa2g4, Rab5b, Gm31793, Smtn, Slc35e4,
Ewsr1, Rhbdd3, Zmiz2, Tns3, Upp1, Actr2, Zrsr1, Xpo1, Fancl, Efemp1, Rtn4, ENSMUSG00000087474, Rhbdf1, Gm12148, Sox30, Rufy1, Mprip, Shmt1, Epn2, ENSMUSG00000085762, Kdm6b, Wrap53, Trp53, Kctd11, Mir6924,
Slc25a11, Rnf167, Tmem97, E230016K23Rik, Ddx52, Bcas3, Tbx2, Tubd1, Rps6kb1, Fam117a, Gm11521, ENSMUSG00000081249, Prr15l, Jup, Odad4, Psmc3ip, Cdc27, Myl4, Dcaf7, Evpl, Chmp6, Sirt7, Mir6936, Myadml2, Myadml2os,
Dus1l, Rab40b, Mir7236, Itsn2, Gm3625, Rock2, Rrm2, Nfkbia, Lrr1, Daam1, 4930447C04Rik, Six4, Hspa2, 4930426I24Rik, Ppp1r36, Max, Pals1, Dcaf4, Zfp410, Gm47484, Rnf113a2, Cipc, Slirp, ENSMUSG00000079036, Sel1l,
Tc2n, Kif26a, Zbtb42, Zfp386, Gdi2, Amph, Zfp322a, Gmnn, Cdyl, Tbc1d7, ENSMUSG00000097375, Grk6, Zfp367, Gm47513, Gm17039, Gm28044, Zfp953, ENSMUSG00000113796, Gm48730, Hexb, Mccc2, Ocln, Mast4, Rgs7bp, Ccno,
Mir449c, Cdc20b, Zbtb35, Rpp14, Kctd6, ENSMUSG00000114390, Zfp503, Dcp1a, Nek4, Tspan14, Mettl3, Abhd4, Ngdn, Ap1g2, Dcaf11, Gmpr2, Nedd8, Fhip2b, Rb1, Slain1, ENSMUSG00000093192, Ipo5, Ubac2, ENSMUSG00000102112, Clybl,
Nadk2, Rpl30, ENSMUSG00000115685, ENSMUSG00000115811, Pabpc1, Grhl2, Gm16136, Gm49097, Fzd6, ENSMUSG00000097875, Ntaq1, Tmem65, Plec, Sharpin, Maf1, Ift27, Gm49694, Cdc42ep1, Eif3l, Mir1943, Atf4, Pheta2, Phf21b, Wnt7b, Mapk8ip2,
Zcrb1, Pphln1, Col2a1, Senp1, ENSMUSG00000097150, Gm49449, Rarg, Slc61a1, Sp1, Rmi2, Mir365-1, Gm49595, Smpd4, Tango2, Arvcf, Parl, Camk2n2, Ephb3, Etv5, Mb21d2, Lrch3, Lmln, Parp14, Lrrc58, Tmem39a,
Igsf11, Atg3, Slc35a5, Dcbld2, ENSMUSG00000086827, Hunk, Gm49725, Setd4, Tfb1m, 1700102H20Rik, Gm29719, Tcte2, Afdn, Gm49936, Gm5091, Dll1, Zfp54, Rnps1, D330041H03Rik, Chtf18, Rpusd1, Cuta, Srsf3, Gm16196, Cmtr1,
Glo1, Hsf2bp, Rrp1b, Rgl2, Ly6g6e, Atp6v1g2, Nfkbil1, H2-D1, H2-T5, Gm20478, Trim26, Cul9, AI661453, Cimip3, Fbxl17, Thada, Ppm1b, 1110020A21Rik, Gm20939, Arhgap12, Rmc1, Zfp24, Slc39a6, Elp2, Celf4,
ENSMUSG00000117730, Srp19, Pcdhga9, Arhgap26, Fem1c, Commd10, ENSMUSG00000117588, Chmp1b, Gm50169, Mex3c, Lipg, Kmt5b, Pola2, Sf1, ENSMUSG00000079467, Ppp1r14b, Cox8a, Hnrnpul2, Ttc9c, B3gat3, A430093F15Rik, Tmem132a, Tmem109, 1110059E24Rik, Abhd17b,
Trpm3, Sgms1, Sgms1os1, Mms19, Ubtd1, Npm3, Gm15491, Oga, Actr1a, Wbp1l, Acsl5, Csf2ra, Pfkfb3, Il15ra, Trdmt1, Vim, Arl5b, Gm38257, Arrdc1, Ndor1, Tmem203, Sapcd2, Phpt1, Tmem141, Ak8,
Spaca9, Gle1, Dync2i2, Sh3glb2, 1700001O22Rik, Nup214, Slc25a25, Stxbp1, ENSMUSG00000085397, Mapkap1, Zbtb6, Zbtb26, Epc2, Spc25, Lrp2, Gm13664, ENSMUSG00000086813, Osbpl6, Psmc3, Gm13778, Madd, Ckap5, Atg13, Ldlrad3, Cat,
Fmn1, ENSMUSG00000085448, Fsip1, Dnajc17, Zfyve19, Tmem87a, Ganc, Pdia3, Catsper2, Hypk, Serinc4, Trpm7, Kcnip3, Polr1b, Sirpa, Nop56, Cds2, Lrrn4, Pax1dt, Nxt1, Fam110a, Epb41l1, Dsn1, Gdap1l1, Zmynd8,
Cebpb, Gm52960, Prelid3b, Lsm14b, Hrh3, Lama5, Rps21, Mir3091, Uckl1, Skil, Tmem154, Glt28d2, Gm37240, ENSMUSG00000106508, Sh3d19, Hdgf, Pmf1, Lmna, Mex3a, Rusc1, Hcn3, Tdrkh, ENSMUSG00000097515, Gm42463, Zfp687,
ENSMUSG00000085956, Bnipl, Otud7b, Bola1, Bcl9, Tent5c, ENSMUSG00000053957, Magi3, Rbm15, Ntng1, Dnttip2, Usp53, Sec24d, Gar1, Pla2g12a, Eif4e, Mir1956, ENSMUSG00000085773, Nol6, Fam221b, Tmem8b, Rnf38, Shb, Rgs3, Psip1,
Cntln, Plaa, Usp1, Pde4b, Czib, ENSMUSG00000094405, Meaf6, Gm12932, Tfap2e, Gjb3, Nhsl3, Pum1, Taf12, Ahdc1, Arid1a, Gm13061, Extl1, Mtfr1l, Ifnlr1, ENSMUSG00000085833, Capzb, Mrto4, Emc1, Mfn2, Ubiad1,
Pex14, Spsb1, Dnajc11, Dffb, Cep104, Arhgef16, Ttc34, Ccnl2, 9430015G10Rik, Cyp51, Cdk14, Tmem243, Crmp1, Hs3st1, Gm43509, Rbpj, Klhl5, N4bp2, Aasdh, Utp3, Gm42530, Naaa, Coq2, Thoc2l, Glmn,
Rpap2, Pcgf3, Plcxd1, Srsf9, ENSMUSG00000107353, Sirt4, Ddx54, Rita1, Tctn1, Anapc5, Gm38102, Slc15a4, Gm43474, Psph, Cct6a, Crcp, Asl, Rabgef1, Wbscr25, Baz1b, Hip1, ENSMUSG00000029720, Fbxo24, Lrch4, Zscan21,
Actb, Baiap2l1, Dmrt1i, Gtf3a, Flt1, ENSMUSG00000097321, Foxp2, Mdfic, Cav2, Tspan33, Tmem209, Ssmem1, Copg2, ENSMUSG00000085321, Chrm2, 9330158H04Rik, Slc37a3, Dennd2a, Braf, Hnrnpa2b1, Nt5c3, Vmn1r4, Tacstd2, Rpia, Krcc1,
Mir8112, Dguok, Paip2b, H1f10, Gm5577, ENSMUSG00000106591, Trnt1, Arl8b, Efcab12, Tmem121b, Rimklb, Grcc10, Rnu7, Atn1, Gm45234, Cdca3, Usp5, Kcna5, Tulp3, Gm26770, C2cd5, Fgfr1op2, Ints13, Ppfibp1, ENSMUSG00000108148,
Cdc42ep5, Ppp6r1, Gm44878, Hspbp1, Il11, Ube2s, Zfp524, Fiz1, Gm44973, Zfp865, Zfp784, U2af2, Gm45133, Bbc3, Arhgap35, ENSMUSG00000086533, Klc3, Trappc6a, Bloc1s3, Nkpd1, Nectin2, Phldb3, Selenov, Zfp36, Gm44710,
Hnrnpl, Gm44702, Catsperg1, Yif1b, Zfp74, ENSMUSG00000063623, Zfp14, Nfkbid, Garre1, Plekhf1, Zfp175, Emc10, Garin5a, Hsd17b14, Fut1, Slc17a6, Svip, Tubgcp5, Cyfip1, Synm, Gm45102, Unc45a, Stard5, Gm16638, Gm45838,
Zfand6, Rab30, ENSMUSG00000074024, Aqp11, Pak1, Ppme1, C2cd3, Stim1, Trim3, Rbmxl2, Zbed5-ps, Btbd10, Rras2, Syt17, Cln3, Sephs2, Gm44729, Srcap, 1700008J07Rik, Setd1a, Fam24a, ENSMUSG00000110115, Pkp3, Sigirr, Cd151,
Gm10575, Brsk2, Ppfia1, Ctxn1, Gm7461, Gm6410, Arglu1, Mir7654, Ing1, Mcph1, Gm10060, Atp7b, Alg11, Smim19, Slc20a2, Lsm1, Bag4, Tnks, ENSMUSG00000054247, AI429214, Tlr3, Clcn3, ENSMUSG00000045746, Ndufa13, Tssk6,
Hapln4, Rex1bd, Uba52, Gm45546, Abhd8, Rab8a, Gm16091, Ttc29, Gypa, Tecr, Gipc1, Ddx39a, Samd1, Gm26887, Yju2b, Calr, ENSMUSG00000087685, Tnpo2, Fbxw9, A230103J11Rik, Cyld, Nudt21, Ogfod1, Ciapin1, Coq9,
Ccdc102a, Katnb1, Gm31036, Ndrg4, ENSMUSG00000110661, Atp6v0d1, ENSMUSG00000104168, Ripor1, Enkd1, 4933405L10Rik, Vps4a, Gm16208, Cyb5b, Psmd7, Aars1, Gse1, 1700016A09Rik, Chmp1a, Spata33, 4732419C18Rik, Gm45866, Kcnk1, Yap1, Gm45494, Endod1,
Zfp560, ENSMUSG00000110910, Zfp26, Cdkn2d, Ilf3, Foxr1, Sidt2, A830035O19Rik, Rdx, Fam219b, ENSMUSG00000097445, Coro2b, Tipin, Rab11a, Zfp609, Mir190a, Vps13c, Ccpg1, Pierce2, Atosa, Tmod3, Gsta4, Me1, A330041J22Rik, Rasgrf1,
Morf4l1, U2surp, Gm28424, Nck1, Alas1, Gm33564, Gmppb, Qars1, Mir425, Ndufaf3, ENSMUSG00000092915, ENSMUSG00000103103, Mir191, Ccdc51, Tma7, Dhx30, Pdcd6ip, Ubp1, Trim71, Dync1li1, Gorasp1, Ttc21a, Higd1a, ENSMUSG00000111079, Tcaim,
Ppp2r3d, Slc35a2, Mir5617, Lamp2, Zfp185, Emd, Tsix, Timm8a1, Tceal9, Shroom2, Cdkl5, Rab9, Tcea1, Rgs20, Sgk3, Cspp1, Ncoa2, Gm38319, Eloc, D030040B21Rik, Pkhd1, Kcnq5, ENSMUSG00000102766, Gm29107, Ogfrl1,
Gm9443, Gm37999, Dst, Bend6, Ptpn18, Arid5a, Kansl3, Sema4c, Actr1b, Inpp4a, ENSMUSG00000102231, Txndc9, Rev1, Uxs1, Tpp2, Poglut2, Bivm, Gulp1, Slc39a10, Gm37535, Hibch, Ormdl1, Pms1, Gm28778, ENSMUSG00000101130,
Maip1, Tyw5, Ndufb3, Hycc2, Stradb, Trak2, Als2, Wdr12, Nbeal1, Cyp20a1, Raph1, Eef1b2, Snora41, Gm26457, ENSMUSG00000098850, ENSMUSG00000105060, Cmklr2, Adam23, Ccnyl1, 2810408I11Rik, Gm29114, ENSMUSG00000094050, Slc11a1, Wnt6, ENSMUSG00000099204,
Tuba4a, Dnpep, Obsl1, Inha, Stk11ip, Agfg1, ENSMUSG00000093782, Armc9, Gm28627, Ptma, Eif4e2, Gm29538, Arl4c, Cops8, Lrrfip1, Scly, Erfe, Asb1, Hdac4, Gpc1, Capn10, Pask, Ppp1r7, Gin1, Ppip5k2,
Zcchc2, Gm7160, Ddx18, Slc35f5, Ccnt2, 2900009J06Rik, Thsd7b, Elk4, Zbed6, Zc3h11a, Kdm5b, Tmem9, ENSMUSG00000104366, Gm28501, Dennd1b, Gm37045, Aspm, Rgs2, Swt1, Trmt1l, Niban1, Gm37622, Tor1aip1, Tor1aip2, ENSMUSG00000101523,
Mrps14, Cacybp, 4933417C20Rik, Cenpl, Dars2, Pigc, Gm38304, Gm26685, Mpc2, Dcaf6, Fam78b, Gm16701, Nuf2, Dusp12, B4galt3, Usp21, Alyref2, ENSMUSG00000091993, ENSMUSG00000094668, Pea15a, Igsf8, Pigm, Dusp23, Fmn2, Opn3,
Chml, Desi2, Cox20, ENSMUSG00000086350, Drc8, Sccpdh, Lin9, Nvl, Lbr, Degs1, Dusp10, 1700056E22Rik, Iars2, Gm37785, Bpnt1, Cenpf, Gm38161, Lpgat1, Slc30a1, 1700034H15Rik, Traf5, Gm26879, Gm10516, Gm37055, Rcor3,
Gm16897, Gm37027, Mthfd1l, Fbxo5, Mtrf1l, Oprm1, Lats1, Stxbp5, Shprh, Utrn, Gm47768, Ifngr1, Bclaf1, ENSMUSG00000069713, Myb, Hbs1l, Stx7, Enpp3, Ncoa7, Calhm6, Gm26564, Frk, Tube1, Fam229b, Rev3l,
Traf3ip2os1, Cdk19, ENSMUSG00000038491, Zbtb24, Mical1, Smpd2, Ppil6, Popdc1, Dcbld1, Gopc, Sh3rf3, ENSMUSG00000055958, Septin10, Sowahc, Ddx50, Sirt1, Egr2, Arid5b, Slc16a9, Gnaz, Gm26402, Derl3, Mmp11, ENSMUSG00000082619, Zfp280b,
Pofut2, Gm10941, Sumo3, Gm49325, Gatd3a, Fgf22, Ptbp1, Abca7, Stk11, Midn, ENSMUSG00000089228, Mob3a, Izumo4, Slc39a3, Sgta, Apba3, Cactin, Mir1191b, BC025920, Txnrd1, Gm38560, Ric8b, Ascl4, Hsp90b1, Ttc41,
ENSMUSG00000092686, 1700113H08Rik, Washc3, Dram1, Scyl2, 1500026H17Rik, Amdhd1, Ccdc38, Ube2n, ENSMUSG00000112439, Gm48427, Atp2b1, Tmtc2, Gm15663, Pawr, Csrp2, Phlda1, Tbc1d15, Rab21, ENSMUSG00000112301, Cct2, Frs2, Cpsf6, ENSMUSG00000096357, Mdm2,
Nup107, Tmbim4, Gm38141, Tbk1, Kics2, Mon2, Os9, Pip4k2c, Mbd6, ENSMUSG00000092593, Ddit3, ENSMUSG00000092384, LOC139637967, Arhgap9, Lrp1, Stat6, ENSMUSG00000040195, ENSMUSG00000087163, Zbtb39, Naca, Atp5f1b, Snord59a, ENSMUSG00000111947, Stat2, Myl6,
Cdk2, Rnf185, 8430429K09Rik, Tcn2, Sf3a1, Ccdc157, Castor1, Ascc2, Nefh, Ap1b1, Rasl10a, Emid1, Ppia, Nacad, Cobl, Egfr, Ppp3r1, Slc1a4, Sertad2, Peli1, Ugp2, Ehbp1, Fam161a, Ahsa2, 1700030C12Rik,
Gm47279, Bcl11a, Ccdc85a, Ppp4r3b, ENSMUSG00000086725, Cfap36, Sptbn1, Asb3, Erlec1, Fbxw11, Fgf18, Pank3, Rars1, Pttg1, Ublcp1, Clint1, Thg1l, Timd2, Rack1, Gm25296, Trim41, Mgat1, Gfpt2, Mapk9, Sqstm1,
Cby3, Mir804, Rmnd5b, N4bp3, D930048N14Rik, Sec24a, Xtbd1, Ppp2ca, ENSMUSG00000093006, Tcf7, Hspa4, Gm11188, Slc22a4, Glra1, Mrpl22, Rnf187, Trim17, H2ac25, H2bc26, ENSMUSG00000106175, Iba57, Snap47, Jmjd4, Pemt, Srebf1,
Mapk7, Zswim7, Ttc19, Trim16, Elac2, Pfas, Per1, Kcnab3, Efnb3, Sat2, Cd68, Eif4a1, Chrnb1, Fgf11, Gps2, Eif5a, Ybx2, Cldn7, Ctdnep1, Elp5, ENSMUSG00000105100, Slc16a13, Alox12, Med11, Cxcl16,
Zmynd15, Pld2, ENSMUSG00000072768, Kif1c, Inca1, Derl2, Mis12, Camkk1, 4732414G09Rik, Or3a15-ps1, Myo1c, Doc2b, Gm22772, Nufip2, Myo18a, Dhrs13, Dhrs13os, ENSMUSG00000064540, Ccnq, Gm25867, Suz12, Rffl, Aatf, Usp32, ENSMUSG00000069785,
Rnft1, Vmp1, Ptrh2, ENSMUSG00000082507, Acsf2, Xylt2, Gm11542, Kat7, Gm11520, Phb1, B4galnt2, Calcoco2, Sp6, Kpnb1, ENSMUSG00000085586, ENSMUSG00000093004, Psmb3, Cacnb1, Gm11629, Rara, Krt19, Hap1, Klhl10, Nt5c3b, Acly,
Dnajc7, Nkiras2, Rab5c, Kcnh4, Ghdc, Stat3, Atp6v0a1, Naglu, Mlx, Coa3, Cntd1, Psme3, Rpl27, Nbr1, Brca1, Dhx8, Atxn7l3, Ubtf, Hexim1, Plekhm1, Arf2, Crhr1, Kansl1, Mettl2, Cyb561,
Gm9910, Map3k3, Strada, Ftsj3, Psmc5, Smarcd2, Cep95, Ddx5, Kpna2, Axin2, Amz2, Slc39a11, Nherf1, Nat9, Slc38a12, Mrpl58, Acox1, Ten1, Sphk1, Sphkos, Mxra7, Jmjd6, Mettl23, Mfsd11, Srsf2,
Gm16045, Septin9, Tha1, Rbfox3, Card14, Cep131, Bahcc1, Oxld1, Ccdc137, Mafg, Notum, Aspscr1, Cenpx, Lrrc45, Gps1, Rfng, Tex19.1, Qtgal, Rab10os, Laptm4a, Ttc32, Smc6, Gen1, Pdia6, Gm49697,
Cpsf3, ENSMUSG00000062352, Adam17, Gm49586, Rnf144a, Mir6538, Rps7, Sntg2, Hbp1, Ahr, Gm48236, Scin, Pnpla8, Gm47096, Strn3, Ap4s1, Heatr5a, Sptssa, Insm2, Gm527, Nemf, Arf6, ENSMUSG00000052673, Atl1, Map4k5,
Nin, Gm48695, Prkch, Ppp2r5e, Wdr89, Mthfd1, Gm47525, Zbtb1, Zbtb25, ENSMUSG00000073000, Fntb, Churc1, Pigh, Actn1, ENSMUSG00000044062, Plekhd1, Gm26796, Susd6, Gm47941, Numb, Dnal1, Isca2, Npc2, Mlh3, Acyp1,
Nek9, Sptlc2, Snw1, Efcab11, Tdp1, Golga5, Dicer1, Glrx5, ENSMUSG00000113722, Ccdc85c, Gm48630, 6030440G07Rik, Rcor1, Exoc3l4, Trmt61a, Siva1, Clba1, Cdca4, Rapgef5, D230030E09Rik, Macc1, ENSMUSG00000096107, Adarb2, Larp4b, Lyst
